# negative regulation of pre-miRNA processing

Organism: Danio rerio
Source: Gene Ontology annotations
Aspect: biological process
Evidence codes: IBA biological aspect of ancestor; ISS sequence or structural similarity

Any process that stops, prevents or reduces the frequency, rate or extent of pre-microRNA processing.

Genes annotated directly (1):
- bcdin3d (BCDIN3 domain containing): involved in, ISS; IBA

Identifier: GO:2000632
Synonyms: negative regulation of miRNA maturation; negative regulation of pre-microRNA processing
Parent terms: is a negative regulation of miRNA processing; is a regulation of pre-miRNA processing
Regulates: negatively regulates pre-miRNA processing
